# MP:0005657 abnormal neural plate morphology

Organism: Mus musculus
Source: Enrichr library MGI Mammalian Phenotype 2017
Set type: genes associated with a phenotype

Genes (24):
- Chmp5 (charged multivesicular body protein 5)
- Poglut1 (protein O-glucosyltransferase 1)
- Zic3 (zinc finger protein of the cerebellum 3)
- Ssbp3 (single-stranded DNA binding protein 3)
- Axin2 (axin 2)
- Ldb1 (LIM domain binding 1)
- Jarid2 (jumonji and AT-rich interaction domain containing 2)
- Chrd (chordin)
- Smo (smoothened, frizzled class receptor)
- Zic2 (zinc finger protein of the cerebellum 2)
- Furin (furin, paired basic amino acid cleaving enzyme)
- Gnb1 (guanine nucleotide binding protein (G protein), beta 1)
- Epb41l5 (erythrocyte membrane protein band 4.1 like 5)
- Disp1 (dispatched RND transporter family member 1)
- Celsr1 (cadherin, EGF LAG seven-pass G-type receptor 1)
- Zeb2 (zinc finger E-box binding homeobox 2)
- Cfl1 (cofilin 1, non-muscle)
- Qki (quaking, KH domain containing RNA binding)
- Vangl2 (VANGL planar cell polarity 2)
- Pnpla6 (patatin-like phospholipase domain containing 6)
- Foxh1 (forkhead box H1)
- Tcof1 (treacle ribosome biogenesis factor 1)
- Nog (noggin)
- Hira (histone cell cycle regulator)
